Organism: Rattus norvegicus
Source: Gene Ontology annotations
Aspect: biological process
Evidence codes: IBA biological aspect of ancestor; ISO sequence orthology

Genes annotated directly (1):
- Ada (adenosine deaminase): involved in, IBA; ISO

GO term: negative regulation of adenosine receptor signaling pathway
Any process that stops, prevents, or reduces the frequency, rate or extent of the adenosine receptor signaling pathway. The adenosine receptor pathway is the series of molecular signals generated as a consequence of an adenosine receptor binding to one of its physiological ligands.
Identifier: GO:0060169
Synonyms: negative regulation of adenosine receptor signalling pathway
Parent terms: is a negative regulation of G protein-coupled receptor signaling pathway; is a regulation of adenosine receptor signaling pathway
Regulates: negatively regulates G protein-coupled adenosine receptor signaling pathway
